Disease: Laryngotracheomalacia
Species: Homo sapiens
Database: DisGeNET, all sources
UMLS: C0585984
Class: Anatomical Abnormality

Score 0.1 to 0.3 (10):
FLNB, KIF22, TONSL, OPHN1, TRRAP, TMEM94, EMC1, HAAO, ARID1B, EMC1-AS1

Score below 0.1, mostly text-mined (1):
ASB12
